RO5045977-000
Homo sapiens, Probes & Drugs

Targets (9):
- DDR1 (discoidin domain receptor tyrosine kinase 1): inhibitor; biochemical pActivity 5.83
- MAPK10 (mitogen-activated protein kinase 10): inhibitor; biochemical pActivity 7.32
- MAPK11 (mitogen-activated protein kinase 11): inhibitor; biochemical pActivity 6.88
- MAPK14 (mitogen-activated protein kinase 14): inhibitor; biochemical pActivity 8.95
- MAPK8 (mitogen-activated protein kinase 8): inhibitor; biochemical pActivity 6.84
- MAPK9 (mitogen-activated protein kinase 9): inhibitor; biochemical pActivity 7.31
- MAPKAPK2 (MAPK activated protein kinase 2): inhibitor; biochemical pActivity 8.68
- NLK (nemo like kinase): inhibitor; biochemical pActivity 6.61
- PIP4K2C (phosphatidylinositol-5-phosphate 4-kinase type 2 gamma): inhibitor; biochemical pActivity 7.19
